nematode larval development (GO:0002119)
Caenorhabditis elegans, WormEnrichr library Coexpression Predicted GO Biological Process 2018

Set type: genes predicted for the term from their co-expression with genes already linked to it

Genes (200):
aat-3, acy-1, acy-3, aex-3, afd-1, ajm-1, alg-1, apa-2, apl-1, atg-2, atgp-1, B0198.3, blmp-1, bug-1, C17H11.6, C24A8.6, cam-1, camt-1, cbp-1, cdh-3, cdh-4, ced-11, ceh-20, ceh-6, cfi-1,
cgef-1, chd-3, che-12, che-3, cls-3, cnt-2, coh-1, cpna-5, crb-1, cst-2, daf-1, daf-19, daf-3, daf-4, daf-5, ddr-1, dep-1, dgk-1, dgn-1, dlg-1, dpy-22, dpy-23, dpy-27, dsh-1, dyn-1,
dys-1, ebax-1, efn-2, efn-4, egl-10, egl-19, egl-2, egl-27, egl-30, egl-44, egl-46, egl-8, elks-1, exc-5, exc-7, F10E7.9, F14B4.1, F43B10.1, F47G4.4, fmi-1, frm-3, ftt-2, gap-2, gbb-1, gei-4,
gid-2, gpa-7, gpb-1, grdn-1, hbl-1, hda-4, hif-1, hlb-1, hlh-30, hmr-1, hst-3.2, jac-1, jmjd-3.1, jnk-1, jph-1, kal-1, kin-20, klc-2, kpc-1, lad-2, ldb-1, let-526, lgc-39, lgl-1, lin-14,
lin-17, lin-2, lin-59, lit-1, lrch-1, lrk-1, lrp-2, mab-20, madd-2, magi-1, mapk-15, mec-8, mig-10, mig-15, myrf-2, nab-1, nhr-25, nhr-3, nlg-1, nsy-1, olrn-1, pac-1, pha-4, pkn-1, plc-1,
plx-1, plx-2, pros-1, pry-1, ptp-3, ptrn-1, qui-1, rbc-1, rgl-1, rpm-1, rrc-1, sad-1, sax-3, sdn-1, sea-2, sec-16A.2, sem-4, set-16, shn-1, slo-1, sma-1, sma-9, smp-1, snf-1, snx-27,
sor-1, spc-1, sup-12, sup-26, sup-37, syd-1, syd-2, syg-1, syg-2, ten-1, tln-1, toca-1, tol-1, tpa-1, ttx-1, tub-2, uig-1, unc-10, unc-103, unc-115, unc-13, unc-14, unc-16, unc-18, unc-2,
unc-26, unc-33, unc-36, unc-41, unc-44, unc-5, unc-51, unc-53, unc-6, unc-70, unc-73, unc-79, unc-80, unc-83, unc-9, vab-1, vab-10, vab-3, vav-1, Y67D8C.9, zag-1, ZC190.4, zfh-2, zfp-1, zoo-1
